Organism: Homo sapiens
Source: Harmonizome dataset HMDB Metabolites of Enzymes
Set type: metabolite
Association: protein-metabolite associations by manual literature curation
Measurement: association by literature curation

Genes (34):
MOGAT2, LPL, CPT2, MGLL, CES1, APOB, LIPC, MOGAT3, LIPA, PNPLA4, LIPF, PLB1, PNLIP, MTTP, APOC3, LIPE, APOA4, DGAT1, DGAT2, CETP, PNPLA3, P4HB, PNLIPRP1, CEL, CPT1B,
CPT1A, SLC27A1, APOA1, APOE, LIPG, MOGAT1, PNLIPRP2, APOA5, CD36

Set: TG(22:1(13Z)/14:0/22:5(7Z,10Z,13Z,16Z,19Z))
Link: http://www.hmdb.ca/metabolites/HMDB51422
